Gene set: transmembrane receptor protein serine/threonine kinase signaling pathway (GO:0007178)
Species: Caenorhabditis elegans
Database: WormEnrichr library GO Biological Process AutoRIF
Set type: genes linked to the term through PubMed papers that mention both

Genes (9):
- let-23 (Receptor tyrosine-protein kinase let-23;receptor protein-tyrosine kinase)
- let-60 (Ras protein let-60)
- lin-15A (Protein lin-15A)
- lin-15B (Protein lin-15B)
- lin-3 (EGF-like domain-containing protein;Protein lin-3)
- lin-45 (Raf homolog serine/threonine-protein kinase)
- sem-5 (Sex muscle abnormal protein 5)
- sli-1 (E3 ubiquitin-protein ligase CBL)
- unc-101 (AP-1 complex subunit mu-1-I;MHD domain-containing protein)
